Disease: islet cell tumor
Species: Homo sapiens
Database: Rat Genome Database disease ontology annotations
Description: A pancreatic cancer that is located in the pancreatic islet cells.
Identifier: DOID:1799
Synonyms: endocrine pancreas cancer; islet cell neoplasm; islet cell tumour; islet of Langerhans tumor; malignant pancreatic endocrine tumor; malignant pancreatic endocrine tumour
Parent terms: is a neuroendocrine tumor; is a pancreatic cancer; is a Pancreatic Neoplasms
Child terms with annotated genes: pancreatic endocrine carcinoma (16); non-functioning pancreatic endocrine tumor (3)
Evidence codes: IAGP association of genotype and phenotype; IEP expression pattern; ISO sequence orthology

Genes annotated directly (4):
- ATRX (ATRX chromatin remodeler): disease progression, IEP PMID:24148618
- PCSK1 (proprotein convertase subtilisin/kexin type 1): ISO PMID:7925129
- CDK4 (cyclin dependent kinase 4): IEP PMID:22761470
- DAXX (death domain associated protein): disease progression, IAGP PMID:21252315

Further genes annotated to more specific terms (16):
PGF, SLC2A2, BTC, IGF1R, MEN1, SST, IFNA1, PALB2, MTOR, CDK6, ARID1A, SSTR4, MET, CUX1, MGMT, BRCA2
